Organism: Homo sapiens
Source: Enrichr library DepMap CRISPR GeneDependency CellLines 2023
Set type: genes whose CRISPR knockout reduces the fitness of a cancer cell line
Resource: https://depmap.org/

Genes (614):
AARS2 ADAM11 ADAT3 ADRM1 ADSS2 AGAP2 AGAP9 AHCYL1 AIFM1 AKIRIN1 AKTIP ANKRD49 ANKRD52 AOC2 ARF1 ARF3 ARF6 ARID1A ARL16 ARL4D ARPC2 ASB6 ASNS ATP23 ATP5ME
ATP5MG ATP5PO ATP6V0E1 ATRN ATRX ATXN10 AXL BAD BAP1 BBLN BCAR1 BCL10 BCL9 BCS1L BGLAP BICDL2 BID BNIP2 BOD1L1 BRI3 BRK1 BSN C17orf58 C1QBP C2CD4D
CA5A CACNB3 CAMLG CAND1 CAPNS1 CARD10 CARS2 CASC3 CBLL1 CCDC137 CCDC9 CDS2 CEP131 CHD2 CHST8 CHTOP CHUK CIAO2A CIMIP2A CIT CITED4 CIZ1 CLK2 CLPP CMC1
CNBP CNN2 CNOT9 CNTNAP3 COA3 COA5 COA6 COA7 COASY COG2 COG4 COMMD8 COP1 COQ2 COQ7 COX11 COX18 COX19 COX4I1 COX5B COX6B1 COX6C COXFA4 CPAMD8 CPOX
CSDE1 CTAGE9 CTXN1 CUTA CXADR CXCL1 CYC1 CYFIP1 CYP2A13 DARS2 DAXX DAZAP1 DCAF15 DCTN1 DDN DDX17 DHX30 DICER1 DLST DNAJA1 DOCK5 DPM2 DPY30 DVL1 DYNC1LI1
EARS2 EDC4 EED EEF1A1 EGR2 EHBP1L1 EHMT2 EIF1AY EIF4E2 ELMO2 EMC1 ENDOG ENSA EP300 EPOP ERAL1 EXOC8 F2R FAAP100 FAAP20 FAAP24 FAHD2A FAM229A FAM25A FAM50A
FAR2 FARS2 FASTKD5 FBLIM1 FBXO42 FCGR1A FERMT2 FGFR1OP2 FIG4 FKBP1A FLII FOSL1 FZR1 GAB2 GADD45GIP1 GATAD2A GATB GATC GFM1 GGN GJC1 GLRX5 GNB1 GOLGA6B GOLGA8M
GOLGA8N GPAT2 GPI GRSF1 GTPBP10 H1-2 H2AC25 H2AC7 H2AC8 H2BC14 H3-4 HAPLN2 HARS2 HCFC1R1 HDAC1 HECTD1 HEXIM1 HIGD2A HK2 HMGN1 HNRNPA2B1 HNRNPR HOXC10 HOXC4 HOXC5
HPS1 HSD17B10 HSD17B12 HSPA13 HSPA6 IBA57 IDH3A IKBKB IKBKG ILK IMMT IMPDH2 INHBE INTS4 IST1 ISYNA1 ITGAV ITGB1 ITGB5 KAT2A KAT7 KATNB1 KDM8 KHDC4 KIAA1143
KIF14 KIF18B KIFBP KMT2B KMT2D KPNA2 KRT8 KRTAP5-3 KRTCAP2 LAMTOR4 LARP7 LARS2 LCE1F LCE2C LCMT1 LDB1 LDLR LEMD2 LENG1 LENG8 LIAS LIN54 LRFN3 LRRC73 LSM12
LST1 MAEA MALL MANF MAP2K1 MAP2K2 MAP2K3 MAP3K8 MAPK1 MAPK14 MAPRE1 MAST2 MATN1 MATR3 MBD6 MBTD1 MCCD1 MEMO1 METTL17 MGRN1 MIB1 MICOS10 MICOS13 MIOS MLX
MPP3 MPV17L2 MRM2 MRPL1 MRPL11 MRPL12 MRPL13 MRPL14 MRPL15 MRPL16 MRPL17 MRPL18 MRPL19 MRPL20 MRPL23 MRPL24 MRPL28 MRPL3 MRPL30 MRPL44 MRPL46 MRPL47 MRPL48 MRPL50 MRPL54
MRPL58 MRPL9 MRPS17 MRPS18B MRPS18C MRPS2 MRPS25 MRPS26 MRPS27 MRPS28 MRPS30 MRPS31 MRPS33 MRPS35 MRPS6 MRPS7 MRPS9 MSL1 MT1X MT2A MTA2 MTERF3 MTF1 MTFMT MTG1
MTIF2 MTRF1L MTRFR MUC20 MXRA7 MYBL1 MYG1 MYLK2 MZT2A NAA38 NAF1 NCKAP1 NCKAP5L NCOA4 NCOA6 NDE1 NDUFA1 NDUFA10 NDUFA13 NDUFA2 NDUFA6 NDUFA8 NDUFAF3 NDUFAF4 NDUFAF5
NDUFAF6 NDUFAF7 NDUFB1 NDUFB11 NDUFB2 NDUFB4 NDUFB5 NDUFB6 NDUFB8 NDUFC1 NDUFS1 NDUFS2 NDUFV1 NFE2L3 NFU1 NGRN NME2 NOA1 NPB NPM1 NR2C2AP NRDC NSUN4 NUTM2A OR1D5
OR1E2 OR2T2 OR4K1 OR4N2 OST4 OXSM P3H1 PAGR1 PAK2 PAK4 PAQR4 PAQR6 PARD3 PARS2 PAXIP1 PBX2 PC PCIF1 PCNX3 PDCD5 PDCD6 PDCD6IP PDCL PDS5A PDS5B
PET117 PHF12 PIGS PIGW PIK3R4 PIN4 PLEKHG2 PLEKHM1 PNISR PNKP POLG POLQ PPA2 PPIH PPIP5K2 PPP1CC PPP4R3A PRDX2 PRKAG1 PRKAR2A PRORP PRPF39 PRRC2A PRUNE1 PTBP1
PTCD1 PTK2 PTP4A2 PUS3 PXN PYGO2 PYURF QRSL1 RAB13 RAB7A RABIF RABL2A RANBP1 RANBP3 RAPGEF1 RARS2 RASL10A RBM12 RBM18 RBSN RCC1L RCE1 RCOR1 RELA RER1
RFC1 RHOA RHOF RHOT2 RICTOR RILP RNASEK RNF25 RNF40 RPIA RPL13A RPL15 RPL21 RPL23A RPL35A RPL36A RPL6 RPL7L1 RPRD1B RPS10 RPS2 RPSA RRAGA RRN3 RSAD1
RSPH9 RTRAF RUNX2 SAMD4B SAP130 SCAF1 SCAND1 SCNM1 SCRN2 SCYL1 SDHAF1 SDHAF2 SDHB SEC62 SEPSECS SETD5 SETDB1 SLC25A10 SLC25A25 SLC25A26 SLC25A37 SLC25A38 SLC25A51 SLC2A1 SLC31A1
SLC4A7 SMAD6 SMARCA2 SMG1 SMG8 SNAP29 SNRPD3 SOCS3 SOWAHC SPAG5 SPAG9 SPCS1 SPNS1 SPRED3 SPRR1B SRRM2 SSBP1 SSBP3 SSR2 SSX5 STAG2 STARD7 STIP1 STRIP1 SUZ12
SYNCRIP TADA2A TAF4 TAFAZZIN TBX3 TCERG1 TECR TEFM TEKT2 TFB1M TGIF1 THOC6 TIMM8A TIMMDC1 TIPRL TKT TLCD1 TLN1 TM2D2 TM2D3 TM9SF4 TMCO6 TMEM11 TMEM242 TMSB10
TNFRSF12A TNS3 TOR2A TRMT10C TRMT6 TRMT61A TRUB2 TSC22D2 TSFM TSLIG3C TSSK3 TTC7A TUBG2 TUFM TWNK TXNRD1 TYRO3 UBA5 UBA6 UBE2H UBE2S UBE2Z UBIAD1 UFM1 UNC119
UNC50 UPK1A UQCC3 UQCRB UQCRQ USP1 USP18 VCL VMA21 VPS16 VPS45 VPS4A VPS52 VPS54 VTI1B WAPL WARS2 WASHC2C WDR26 WDR36 WDR48 WDR70 WDR88 XRCC2 YAP1
YIPF3 YTHDF2 ZBTB39 ZBTB7A ZC3H13 ZDHHC18 ZEB1 ZFP69 ZNF217 ZNF511 ZNF593 ZNF658 ZNRD2 ZSWIM8

Gene set: FLO-1
